Organism: Mus musculus
Source: Mouse Genome Informatics, Mammalian Phenotype annotations of single-gene genotypes

Genes whose perturbation gives this phenotype (20):
- Abcc10 (ATP-binding cassette, sub-family C member 10): Abcc10<tm1Eah>/Abcc10<tm1Eah> PMID:21576088
- Abcc4 (ATP-binding cassette, sub-family C member 4): Abcc4<tm1Kruh>/Abcc4<tm1Kruh> PMID:17210706
- Abl1 (Abl proto-oncogene 1, non-receptor tyrosine kinase): Abl1<m1>/Abl1<m1> PMID:2065353
- Arid5b (AT-rich interaction domain 5B): Arid5b<tm1Pjh>/Arid5b<tm1Pjh> PMID:11483573
- Asl (argininosuccinate lyase): Asl<tm1Brle>/Asl<tm1Brle> PMID:22081021
- Atm (ataxia telangiectasia mutated): Atm<tm1Led>/Atm<tm1Led> PMID:8917548
- Bmi1 (Bmi1 proto-oncogene, polycomb ring finger): Bmi1<tm1Brn>/Bmi1<tm1Brn> PMID:7926765
- Csf1 (colony stimulating factor 1 (macrophage)): Csf1<op>/Csf1<op> PMID:1887865
- Cux1 (cut-like homeobox 1): Cux1<tm1Rhsc>/Cux1<tm1Rhsc> PMID:11739170
- Ikzf1 (IKAROS family zinc finger 1): Ikzf1<tm1Kge>/Ikzf1<+> PMID:7585946; Ikzf1<tm2.1Smale>/Ikzf1<tm2.1Smale> PMID:24013668
- Il2rg (interleukin 2 receptor, gamma chain): Il2rg<tm1Sug>/Y PMID:8562967
- Jak3 (Janus kinase 3): Jak3<tm1Tks>/Jak3<tm1Tks> PMID:8777722
- Lama2 (laminin, alpha 2): Lama2<tm1Stk>/Lama2<tm1Stk> PMID:10792494
- Rps27l (ribosomal protein S27-like): Rps27l<Gt(IST11658B7)Tigm>/Rps27l<Gt(IST11658B7)Tigm> PMID:25144937
- Rrm2b (ribonucleotide reductase M2 B (TP53 inducible)): Rrm2b<tm1Ynak>/Rrm2b<tm1Ynak> PMID:12858174
- Sgpl1 (sphingosine phosphate lyase 1): Sgpl1<Gt(OST58278)Lex>/Sgpl1<Gt(OST58278)Lex> PMID:19119317; Sgpl1<Gt(OST58278)Lex>/Sgpl1<tm1(SGPL1)Lex> PMID:19119317
- t (t-complex): t<AE5>/t<AE5> PMID:1003081
- Tcf7 (transcription factor 7, T cell specific): Tcf7<tm1Cle>/Tcf7<tm1Cle> PMID:7870176
- Trex1 (three prime repair exonuclease 1): Trex1<tm1Tld>/Trex1<tm1Tld> PMID:15254239
- Ttc7 (tetratricopeptide repeat domain 7): Ttc7<fsn>/Ttc7<fsn> PMID:7579418

Phenotype: thymus cortex hypoplasia
decrease in the number of normal cells in normal arrangement in the tymus cortex, typically resulting in decreased size
Identifier: MP:0000711
Synonyms: decreased cellularity of thymic cortex; decreased thymic cortex cellularity; hypoplasia of thymic cortex; hypoplastic thymus cortex; thymic cortex hypoplasia
Parent terms: is a small thymus cortex
